PMC5076770 F2
Homo sapiens, Enrichr library PFOCR Pathways 2023

Study: PMC5076770
Set type: genes read from a pathway figure of a published paper
Resource: https://pfocr.wikipathways.org/

Genes (10):
BRAF HGF GSKIP STAT3 EGF SRC PTEN MET APC MTOR
